Organism: Drosophila melanogaster
Source: Alliance of Genome Resources curated wild-type expression

Genes expressed here (171):
- DPCoAC: (wandering third instar larval stage, RNA in situ) PMID:22798488
- DnaJ-1: (wandering third instar larval stage, RNA in situ) PMID:22798488
- CG5986: (wandering third instar larval stage, RNA in situ) PMID:22798488
- dbr: (third instar larval stage, in situ reporter) PMID:31690598
- Tollo: (wandering third instar larval stage, RNA in situ) PMID:21158756
- Smurf: (wandering third instar larval stage, RNA in situ) PMID:22798488
- slgA: (wandering third instar larval stage, RNA in situ) PMID:22798488
- mahe: (wandering third instar larval stage, RNA in situ) PMID:22798488
- zld: (wandering third instar larval stage, RNA in situ) PMID:22798488
- Imp: (wandering third instar larval stage, RNA in situ) PMID:22798488
- CG12851: (wandering third instar larval stage, RNA in situ) PMID:22798488
- Hr39: (wandering third instar larval stage, RNA in situ) PMID:22798488
- zf30C: (wandering third instar larval stage, RNA in situ) PMID:22798488
- Sox15: (third instar larval stage, RNA in situ) PMID:11731252; (third instar larval stage, RNA in situ) PMID:19176582; 1 more
- Fdx1: (wandering third instar larval stage, RNA in situ) PMID:22798488
- CG9215: (wandering third instar larval stage, RNA in situ) PMID:22798488
- rho: (third instar larval stage, RNA in situ) PMID:16815386
- Kpc2: (wandering third instar larval stage, RNA in situ) PMID:22798488
- Toll-7: (wandering third instar larval stage, RNA in situ) PMID:21158756
- CG5180: (wandering third instar larval stage, RNA in situ) PMID:22798488
- bowl: (prepupal stage P3, immunohistochemistry) PMID:18701548; (prepupal stage P2, immunohistochemistry) PMID:18701548; 1 more
- aos: (third instar larval stage, in situ reporter) PMID:16815386
- Neb-cGP: (wandering third instar larval stage, RNA in situ) PMID:22798488
- pins (partner of inscuteable): (wandering third instar larval stage, RNA in situ) PMID:22798488
- fz3: (late third instar larval stage, RNA in situ) PMID:10498678; (late third instar larval stage, in situ reporter) PMID:10498678
- Rtnl1: (wandering third instar larval stage, RNA in situ) PMID:22798488
- IntS4: (wandering third instar larval stage, RNA in situ) PMID:22798488
- Phk-3: (wandering third instar larval stage, RNA in situ) PMID:16077094
- dup: (wandering third instar larval stage, RNA in situ) PMID:22798488
- jigr1: (second instar larval stage, in situ reporter) PMID:18085478
- CG13594: (wandering third instar larval stage, RNA in situ) PMID:22798488
- kek1: (third instar larval stage, in situ reporter) PMID:16815386
- CG15525: (wandering third instar larval stage, RNA in situ) PMID:22798488
- mirr: (wandering third instar larval stage, in situ reporter) PMID:19882738
- LBR: (wandering third instar larval stage, RNA in situ) PMID:22798488
- CG5708: (wandering third instar larval stage, RNA in situ) PMID:22798488
- SdhA: (wandering third instar larval stage, RNA in situ) PMID:22798488
- gcm: (wandering third instar larval stage, RNA in situ) PMID:22798488
- Chchd3: (wandering third instar larval stage, RNA in situ) PMID:22798488
- Usp47: (wandering third instar larval stage, RNA in situ) PMID:22798488
- nkd: (third instar larval stage, RNA in situ) PMID:23250215
- tank: (wandering third instar larval stage, RNA in situ) PMID:22798488
- MAN1: (wandering third instar larval stage, RNA in situ) PMID:22798488
- sofe: (wandering third instar larval stage, RNA in situ) PMID:22798488
- CG18766: (wandering third instar larval stage, RNA in situ) PMID:22798488
- orb (oo18 RNA-binding protein): (wandering third instar larval stage, RNA in situ) PMID:22798488
- I-2: (wandering third instar larval stage, RNA in situ) PMID:22798488
- Alp13: (wandering third instar larval stage, RNA in situ) PMID:22798488
- rdx: (wandering third instar larval stage, RNA in situ) PMID:22798488
- nub: (third instar larval stage, immunohistochemistry) PMID:23499656; (wandering third instar larval stage, in situ reporter) PMID:20608977; 1 more
- Hnf4: (wandering third instar larval stage, RNA in situ) PMID:22798488
- tara: (wandering third instar larval stage, RNA in situ) PMID:22798488
- TSG101: (wandering third instar larval stage, RNA in situ) PMID:22798488
- CG13894: (wandering third instar larval stage, RNA in situ) PMID:22798488
- stg: (third instar larval stage, RNA in situ) PMID:17714699
- gem (gemini): (wandering third instar larval stage, RNA in situ) PMID:22798488
- CG32767: (wandering third instar larval stage, RNA in situ) PMID:22798488
- CG14441: (wandering third instar larval stage, RNA in situ) PMID:22798488
- bi: (wandering third instar larval stage, in situ reporter) PMID:15063183; (third instar larval stage, immunohistochemistry) PMID:9735359; 3 more
- shf: (wandering third instar larval stage, immunohistochemistry) PMID:15691766
- HmgD: (wandering third instar larval stage, RNA in situ) PMID:22798488
- CG9577: (wandering third instar larval stage, RNA in situ) PMID:22798488
- vg: (wandering third instar larval stage, in situ reporter) PMID:12782275
- spict: (third instar larval stage, in situ reporter) PMID:31690598
- Orai: (wandering third instar larval stage, RNA in situ) PMID:22798488
- Cyt-c1L: (wandering third instar larval stage, RNA in situ) PMID:22798488
- bbg: (wandering third instar larval stage, in situ reporter) PMID:16423565
- MESK2: (wandering third instar larval stage, RNA in situ) PMID:22798488
- sca: (late third instar larval stage, in situ reporter) PMID:12324947
- CG12964: (wandering third instar larval stage, RNA in situ) PMID:22798488
- CG13698: (wandering third instar larval stage, RNA in situ) PMID:22798488
- Pen: (wandering third instar larval stage, RNA in situ) PMID:22798488
- Pura: (third instar larval stage, in situ reporter) PMID:31690598
- Bx (Beadex): (third instar larval stage, in situ reporter) PMID:8674417; (third instar larval stage, RNA in situ) PMID:18329012
- qsm: (wandering third instar larval stage, RNA in situ) PMID:22798488
- ChAT: (third instar larval stage, in situ reporter) PMID:31690598
- crol: (wandering third instar larval stage, RNA in situ) PMID:22798488
- CAH7: (wandering third instar larval stage, RNA in situ) PMID:22798488
- pyr: (third instar larval stage, in situ reporter) PMID:35246530
- ct: (third instar larval stage, immunohistochemistry) PMID:26887408
- sty: (third instar larval stage, in situ reporter) PMID:16815386
- EndoGI (Endonuclease G inhibitor): (wandering third instar larval stage, RNA in situ) PMID:22798488
- grn: (wandering third instar larval stage, RNA in situ) PMID:11044401; (prepupal stage, RNA in situ) PMID:11044401
- L: (wandering third instar larval stage, RNA in situ) PMID:22798488
- CG4914: (wandering third instar larval stage, RNA in situ) PMID:16077094
- CtBP: (wandering third instar larval stage, RNA in situ) PMID:22798488
- wg: (late third instar larval stage, RNA in situ) PMID:11335117; (third instar larval stage, RNA in situ) PMID:8674417; 4 more
- pbl: (wandering third instar larval stage, RNA in situ) PMID:22798488
- pum: (wandering third instar larval stage, RNA in situ) PMID:22798488
- Lmpt: (wandering third instar larval stage, RNA in situ) PMID:22798488
- CG15083: (wandering third instar larval stage, RNA in situ) PMID:22798488
- HnRNP-K (Heterogeneous nuclear ribonucleoprotein K): (wandering third instar larval stage, RNA in situ) PMID:22798488
- bon (bonus): (wandering third instar larval stage, RNA in situ) PMID:22798488
- Psa: (wandering third instar larval stage, RNA in situ) PMID:22798488
- r-l: (wandering third instar larval stage, RNA in situ) PMID:22798488
- Ten-m: (wandering third instar larval stage, immunohistochemistry) PMID:9142491
- klu: (third instar larval stage, in situ reporter) PMID:9272953; (wandering third instar larval stage, RNA in situ) PMID:22798488
- fru (fruitless): (third instar larval stage, in situ reporter) PMID:31690598
- CG2186: (wandering third instar larval stage, RNA in situ) PMID:22798488
- CG4250: (wandering third instar larval stage, RNA in situ) PMID:22798488
- hrg: (wandering third instar larval stage, RNA in situ) PMID:22798488
- ras: (wandering third instar larval stage, RNA in situ) PMID:22798488
- ex: (third instar larval stage, in situ reporter) PMID:22280890
- Delta: (third instar larval stage, in situ reporter) PMID:31690598
- spen (split ends): (wandering third instar larval stage, RNA in situ) PMID:22798488
- RhoGEF2: (wandering third instar larval stage, RNA in situ) PMID:22798488
- dl: (wandering third instar larval stage, RNA in situ) PMID:22798488
- 18w: (wandering third instar larval stage, RNA in situ) PMID:21158756
- Klp67A: (wandering third instar larval stage, RNA in situ) PMID:22798488
- Dlip3 (Dorsal interacting protein 3): (wandering third instar larval stage, RNA in situ) PMID:22798488
- SH3PX1: (wandering third instar larval stage, RNA in situ) PMID:22798488
- ctp: (wandering third instar larval stage, RNA in situ) PMID:22798488
- kn (knot): (third instar larval stage, in situ reporter) PMID:28017372; (third instar larval stage, RNA in situ) PMID:23749451
- Dref: (wandering third instar larval stage, RNA in situ) PMID:22798488
- mor: (wandering third instar larval stage, RNA in situ) PMID:22798488
- Pfrx: (wandering third instar larval stage, RNA in situ) PMID:22798488
- vn: (third instar larval stage, in situ reporter) PMID:16815386; (third instar larval stage, RNA in situ) PMID:16815386; 1 more
- hth: (wandering third instar larval stage, in situ reporter) PMID:10704395; (late third instar larval stage, immunohistochemistry) PMID:10821766; 1 more
- tsh: (wandering third instar larval stage, in situ reporter) PMID:23293296; (wandering third instar larval stage, in situ reporter) PMID:12930782; 1 more
- Myc: (early third instar larval stage, immunohistochemistry) PMID:19897747; (early third instar larval stage, RNA in situ) PMID:19897747
- Or9a: (wandering third instar larval stage, RNA in situ) PMID:22798488
- Hers: (wandering third instar larval stage, RNA in situ) PMID:22798488
- l(3)L1231: (wandering third instar larval stage, RNA in situ) PMID:22798488
- trx: (wandering third instar larval stage, RNA in situ) PMID:22798488
- wdb: (wandering third instar larval stage, RNA in situ) PMID:22798488
- CG6923: (wandering third instar larval stage, RNA in situ) PMID:22798488
- mthl10: (third instar larval stage, RNA in situ) PMID:22711569
- Sugb: (wandering third instar larval stage, RNA in situ) PMID:22798488
- brwl: (wandering third instar larval stage, RNA in situ) PMID:22798488
- CG11504: (wandering third instar larval stage, RNA in situ) PMID:22798488
- lbk: (wandering third instar larval stage, RNA in situ) PMID:22798488
- upd1 (unpaired 1): (wandering third instar larval stage, in situ reporter) PMID:12324950; (wandering third instar larval stage, in situ reporter) PMID:25245869
- CG31191: (wandering third instar larval stage, RNA in situ) PMID:22798488
- Ect3: (wandering third instar larval stage, RNA in situ) PMID:16077094
- Wnt6: (late third instar larval stage, RNA in situ) PMID:11335117
- icln: (wandering third instar larval stage, RNA in situ) PMID:22798488
- Amt (Ammonium transporter): (wandering third instar larval stage, RNA in situ) PMID:22798488
- CG1513: (wandering third instar larval stage, RNA in situ) PMID:22798488
- Hel89B: (wandering third instar larval stage, RNA in situ) PMID:22798488
- Btk: (wandering third instar larval stage, RNA in situ) PMID:22798488
- Hipk: (wandering third instar larval stage, RNA in situ) PMID:22798488
- Dera: (wandering third instar larval stage, RNA in situ) PMID:22798488
- mtSSB: (wandering third instar larval stage, RNA in situ) PMID:22798488
- Sgsh (N-sulfoglucosamine sulfohydrolase): (wandering third instar larval stage, RNA in situ) PMID:22798488
- Mad1: (wandering third instar larval stage, RNA in situ) PMID:22798488
- zfh2: (third instar larval stage, in situ reporter) PMID:18571155; (third instar larval stage, immunohistochemistry) PMID:18571155; 1 more
- CG8097: (wandering third instar larval stage, RNA in situ) PMID:22798488
- upd3: (wandering third instar larval stage, in situ reporter) PMID:25245869
- elfless: (wandering third instar larval stage, RNA in situ) PMID:22798488
- gek: (wandering third instar larval stage, RNA in situ) PMID:22798488
- Jon65Aiv: (wandering third instar larval stage, RNA in situ) PMID:22798488
- Pngl: (wandering third instar larval stage, RNA in situ) PMID:22798488
- CG18599: (wandering third instar larval stage, RNA in situ) PMID:22798488
- Tom: (third instar larval stage, RNA in situ) PMID:11044604
- hang (hangover): (wandering third instar larval stage, RNA in situ) PMID:22798488
- cmet: (wandering third instar larval stage, RNA in situ) PMID:22798488
- CG11617: (wandering third instar larval stage, RNA in situ) PMID:22798488
- Fas1: (wandering third instar larval stage, RNA in situ) PMID:22798488
- kst: (wandering third instar larval stage, RNA in situ) PMID:22798488
- Rox8: (wandering third instar larval stage, RNA in situ) PMID:22798488
- Gug: (wandering third instar larval stage, in situ reporter) PMID:12930782
- CG13398: (wandering third instar larval stage, RNA in situ) PMID:22798488
- Zn72D: (wandering third instar larval stage, RNA in situ) PMID:22798488
- Cdc16: (wandering third instar larval stage, RNA in situ) PMID:22798488
- enok: (wandering third instar larval stage, RNA in situ) PMID:22798488
- Phf7: (wandering third instar larval stage, RNA in situ) PMID:22798488
- CatB: (wandering third instar larval stage, RNA in situ) PMID:22798488
- CG8031: (wandering third instar larval stage, RNA in situ) PMID:22798488
- Rbbp5: (wandering third instar larval stage, RNA in situ) PMID:22798488
- Drep2: (wandering third instar larval stage, RNA in situ) PMID:22798488
- Gp150: (third instar larval stage, in situ reporter) PMID:12324943

Further genes annotated to more specific terms (2):
ara, caup

Structure: wing hinge primordium
Region of dorsal mesothoracic disc that will develop into the wing hinge. Its boundary is delimited by folds in the third instar disc epithelium.
Identifier: FBbt:00006033
Parent terms: is a primordium; is a cuboidal/columnar epithelium; part of wing disc
Child terms with annotated genes: presumptive tegula (5); presumptive 1st axillary sclerite (1); presumptive 3rd axillary sclerite (1); presumptive 4th axillary sclerite (1); presumptive axillary cord (1)
